GO term: positive regulation of androgen secretion
Species: Danio rerio
Database: Gene Ontology annotations
Description: Any process that activates or increases the frequency, rate or extent of androgen secretion.
Identifier: GO:2000836
Parent terms: is a positive regulation of steroid hormone secretion; is a regulation of androgen secretion
Regulates: positively regulates androgen secretion
Aspect: biological process
Evidence codes: IEA electronic annotation

Genes annotated directly (2):
- fshb (follicle stimulating hormone subunit beta): involved in, IEA
- lhb (luteinizing hormone subunit beta): involved in, IEA
